Organism: Mus musculus
Source: Rat Genome Database disease ontology annotations
Evidence codes: IDA direct assay; IEP expression pattern; ISO sequence orthology

Genes annotated directly (19):
- Anxa1 (annexin A1): ISO PMID:22279949
- C3 (complement component 3): ISO PMID:19593977
- C4a (complement C4A): disease progression, ISO PMID:16879240
- Ccl20 (C-C motif chemokine ligand 20): ISO PMID:16702571
- Hgf (hepatocyte growth factor): susceptibility, ISO PMID:20416453
- Igf1 (insulin-like growth factor 1): IEP PMID:20713758
- Il10 (interleukin 10): ISO PMID:23168151
- Il17a (interleukin 17A): ISO PMID:19672092
- Il1b (interleukin 1 beta): ISO PMID:11197112
- Il22ra1 (interleukin 22 receptor, alpha 1): susceptibility, ISO PMID:19393422
- Il4 (interleukin 4): treatment, ISO PMID:12787306
- Mmp9 (matrix metallopeptidase 9): ISO PMID:23401274
- Muc5ac (mucin 5, subtypes A and C, tracheobronchial/gastric): treatment, ISO PMID:19389874; ISO PMID:23131200
- Prkra (protein kinase, interferon inducible double stranded RNA dependent activator): severity, ISO PMID:22961479
- Ptgdr2 (prostaglandin D2 receptor 2): ISO PMID:37779524
- Serpine1 (serine (or cysteine) peptidase inhibitor, clade E, member 1): ISO PMID:21711960
- Tlr2 (toll-like receptor 2): ISO PMID:22182736 | susceptibility, ISO PMID:21493395
- Tlr4 (toll-like receptor 4): ISO PMID:22182736
- Tnf (tumor necrosis factor): IDA PMID:20147558; ISO PMID:11197112

Further genes annotated to more specific terms (36):
Alox5 Cd8a Cdhr3 Crlf2 Csta2 Cyp24a1 Cyp27b1 Glcci1 H2-Ab1 Il17f Il1rl1 Il1rn Il21 Il22 Il22b Il5 Il6 Ltc4s Mbl2 Mir19a Oxr1 Pcdh1 Prdx6 Prg2 Prnp
Ptgds Ptgs2 Rora Spink5 Tlr3 Tlr5 Tlr6 Tlr7 Tlr8 Tlr9 Tslp

Disease: Rhinosinusitis
Inflammation of the NASAL MUCOSA in the NASAL CAVITIES and in one or more of the PARANASAL SINUSES.
Identifier: DOID:9005941
Parent terms: is a sinusitis; is a rhinitis
Child terms with annotated genes: Allergic Rhinosinusitis (1); Chronic Rhinosinusitis (40)
